Organism: Homo sapiens
Source: Enrichr library Virus-Host PPI P-HIPSTer 2020
Set type: human proteins that interact, or are predicted to interact, with a virus or viral protein
Resource: http://phipster.org/

Genes (42):
- B2M (beta-2-microglobulin)
- BAG3 (BAG cochaperone 3)
- BCAN (brevican)
- CD207 (CD207 molecule)
- CD302 (CD302 molecule)
- CLEC10A (C-type lectin domain containing 10A)
- CLEC12A (C-type lectin domain family 12 member A)
- CLEC12B (C-type lectin domain family 12 member B)
- CLEC17A (C-type lectin domain containing 17A)
- CLEC1A (C-type lectin domain family 1 member A)
- CLEC4A (C-type lectin domain family 4 member A)
- CLEC5A (C-type lectin domain containing 5A)
- CLEC9A (C-type lectin domain containing 9A)
- EGFR (epidermal growth factor receptor)
- ELAVL1 (ELAV like RNA binding protein 1)
- EP300 (EP300 lysine acetyltransferase)
- EZR (ezrin)
- FN1 (fibronectin 1)
- GRB2 (growth factor receptor bound protein 2)
- GSK3B (glycogen synthase kinase 3 beta)
- HSP90AA1 (heat shock protein 90 alpha family class A member 1)
- HSP90AB1 (heat shock protein 90 alpha family class B member 1)
- HSPA5 (heat shock protein family A (Hsp70) member 5)
- KLRG2 (killer cell lectin like receptor G2)
- MRC1 (mannose receptor C-type 1)
- MRC2 (mannose receptor C-type 2)
- MSN (moesin)
- PKD1 (polycystin 1, transient receptor potential channel interacting)
- PLA2R1 (phospholipase A2 receptor 1)
- PSMD4 (proteasome 26S subunit ubiquitin receptor, non-ATPase 4)
- SFN (stratifin)
- SRC (SRC proto-oncogene, non-receptor tyrosine kinase)
- STAT1 (signal transducer and activator of transcription 1)
- STAT3 (signal transducer and activator of transcription 3)
- VCAM1 (vascular cell adhesion molecule 1)
- VCAN (versican)
- YWHAB (tyrosine 3-monooxygenase/tryptophan 5-monooxygenase activation protein beta)
- YWHAE (tyrosine 3-monooxygenase/tryptophan 5-monooxygenase activation protein epsilon)
- YWHAG (tyrosine 3-monooxygenase/tryptophan 5-monooxygenase activation protein gamma)
- YWHAH (tyrosine 3-monooxygenase/tryptophan 5-monooxygenase activation protein eta)
- YWHAQ (tyrosine 3-monooxygenase/tryptophan 5-monooxygenase activation protein theta)
- YWHAZ (tyrosine 3-monooxygenase/tryptophan 5-monooxygenase activation protein zeta)

Gene list: Papiine alphaherpesvirus 2 membrane protein UL45 (gene: UL45)
